Organism: Mus musculus
Source: Mouse Genome Informatics, Mammalian Phenotype annotations of single-gene genotypes

Genes whose perturbation gives this phenotype (10):
- Lefty1 (left right determination factor 1): Lefty1<tm1Hmd>/Lefty1<tm1Hmd> PMID:9708731
- Invs (inversin): Invs<inv>/Invs<inv> PMID:9664638
- Dnah11 (dynein, axonemal, heavy chain 11): Dnah11<iv>/Dnah11<iv> PMID:1638728
- Rpgrip1l (Rpgrip1-like): Rpgrip1l<tm1a(EUCOMM)Wtsi>/Rpgrip1l<tm1a(EUCOMM)Wtsi>
- Ccdc39 (coiled-coil domain containing 39): Ccdc39<b2b2025.1Clo>/Ccdc39<b2b2025.1Clo>
- Lefty2 (left-right determination factor 2): Lefty2<tm2Hmd>/Lefty2<tm2Hmd> PMID:11703930
- b2b2059Clo: b2b2059Clo/b2b2059Clo
- Tbc1d32 (TBC1 domain family, member 32): Tbc1d32<b2b2284Clo>/Tbc1d32<b2b2284Clo>
- b2b2025Clo: b2b2025Clo/b2b2025Clo
- Dnah5 (dynein, axonemal, heavy chain 5): Dnah5<hlb612>/Dnah5<hlb612> PMID:18037990

Phenotype: left atrial isomerism
anomaly in the asymmetry of the cardiac atria such that atria on both the left and right side have the morphology normally seen on the left side of the body
Identifier: MP:0008461
Parent terms: is a left-sided isomerism; is a abnormal heart position or orientation; is a abnormal heart atrium arrangement
